Organism: Homo sapiens
Source: miEAA, NPInter mature

microRNAs (48):
hsa-miR-33a-3p hsa-miR-149-3p hsa-miR-30b-3p hsa-miR-543 hsa-miR-212-5p hsa-miR-1297 hsa-miR-614 hsa-miR-590-3p hsa-miR-216a-3p hsa-miR-335-3p hsa-miR-199b-5p hsa-miR-141-3p hsa-miR-186-3p hsa-miR-329-3p hsa-miR-30e-3p hsa-miR-4782-5p hsa-miR-135b-5p hsa-miR-495-3p hsa-miR-185-3p hsa-miR-199a-5p hsa-miR-30d-3p hsa-miR-132-3p hsa-miR-498-5p hsa-miR-450b-3p hsa-miR-223-3p
hsa-miR-144-3p hsa-miR-365a-3p hsa-miR-874-3p hsa-miR-5688 hsa-miR-26b-3p hsa-miR-33b-3p hsa-miR-365b-3p hsa-miR-362-5p hsa-miR-26a-2-3p hsa-miR-455-3p hsa-miR-214-5p hsa-miR-382-5p hsa-miR-205-5p hsa-miR-200a-5p hsa-miR-3129-5p hsa-miR-140-3p hsa-miR-4307 hsa-miR-501-3p hsa-miR-376c-3p hsa-miR-1298-5p hsa-miR-217-5p hsa-miR-93-3p hsa-miR-500b-5p

microRNA set: DMXL2
